Organism: Drosophila melanogaster
Source: Gene Ontology annotations
Aspect: molecular function
Evidence codes: ISM sequence model

Genes annotated directly (1):
- Ntl (Neurotransmitter transporter-like): enables, ISM PMID:16916974

GO term: L-proline transmembrane transporter activity
Enables the transfer of L-proline from one side of a membrane to the other. L-proline is pyrrolidine-2-carboxylic acid.
Identifier: GO:0015193
Parent terms: is a neutral L-amino acid transmembrane transporter activity; is a L-amino acid transmembrane transporter activity
